Organism: Homo sapiens
Source: Rat Genome Database disease ontology annotations
Evidence codes: IAGP association of genotype and phenotype

Genes annotated directly (1):
- SSX1 (SSX family member 1): IAGP from ClinVar; IAGP from OMIM

Disease: X-linked spermatogenic failure 5
A spermatogenic failure characterized by asthenoteratozoospermia with multiple morphologic abnormalities of the sperm flagella that has material basis in hemizygous mutation in the SSX1 gene on chromosome Xp11.23.
Identifier: DOID:0070596
Synonyms: SPGFX5; SSX1-related condition
Parent terms: is a X-linked monogenic disease; is a spermatogenic failure
